acute-phase response
Sus scrofa, Gene Ontology annotations

An acute inflammatory response that involves non-antibody proteins whose concentrations in the plasma increase in response to infection or injury of homeothermic animals.

Identifier: GO:0006953
Parent terms: is a acute inflammatory response
Child terms with annotated genes: fever generation (4)
Aspect: biological process
Evidence codes: IBA biological aspect of ancestor; IEA electronic annotation; IEP expression pattern; ISS sequence or structural similarity

Genes annotated directly (5):
- AHSG (alpha 2-HS glycoprotein): involved in, ISS; IBA
- APCS (amyloid P component, serum): involved in, IBA
- LOC396842 (C-reactive protein, pentraxin-related): involved in, IBA
- A0A8W4FJ20: involved in, IBA
- ITIH4 (inter-alpha-trypsin inhibitor heavy chain 4): involved in, IEP PMID:10712621; IEA

Genes annotated directly: involved in, IEA (11):
- SAA4 (serum amyloid A-4 protein)
- LBP (lipopolysaccharide binding protein)
- A0A287AKL0
- ITIH1 (inter-alpha-trypsin inhibitor heavy chain 1)
- ITIH2 (inter-alpha-trypsin inhibitor heavy chain 2)
- SAA2 (serum amyloid A-2 protein)
- ITIH5 (inter-alpha-trypsin inhibitor heavy chain 5)
- SIGIRR (single Ig and TIR domain containing)
- ITIH3 (inter-alpha-trypsin inhibitor heavy chain 3)
- SAA3 (serum amyloid A-3 protein)
- INS (insulin)

Further genes annotated to more specific terms (4):
- LOC110258579 (interleukin-1 beta-like)
- LOC110255300
- IL1B (interleukin 1 beta)
- LOC110258578
